Organism: Homo sapiens
Source: Harmonizome dataset InterPro Predicted Protein Domain Annotations
Set type: protein domain
Association: protein-protein domain associations by sequence similarity to domain signatures
Measurement: association by computational motif search

Genes (219):
ACTN1 ACTN2 ACTN3 ACTN4 AIF1 AIF1L ANKEF1 CABP1 CABP2 CABP4 CABP5 CABP7 CACNA1B CACNA1E CALB1 CALB2 CALM1 CALML3 CALML4 CALML5 CALML6 CALN1 CALU CAPN1 CAPN11
CAPN12 CAPN14 CAPN2 CAPN3 CAPN8 CAPN9 CAPNS1 CAPNS2 CAPS CAPS2 CAPSL CETN1 CETN2 CETN3 CGREF1 CHP1 CHP2 CIB1 CIB2 CIB3 CIB4 CLXN CRACR2A CRACR2B CRNN
DGKA DGKB DGKG DNAH7 DRC8 DST DUOX1 DUOX2 EFCAB11 EFCAB12 EFCAB14 EFCAB3 EFCAB5 EFCAB6 EFCAB7 EFCAB9 EFCC1 EFHB EFHC1 EFHC2 EFHD1 EFHD2 EHD1 EHD2 EHD3
EHD4 EPS15 EPS15L1 FKBP10 FKBP14 FKBP7 FKBP9 FLG FLG2 FSTL1 FSTL4 FSTL5 GCA GNPTAB GPD2 GUCA1A GUCA1B GUCA1C HPCA HPCAL1 HPCAL4 HRNR ITSN1 ITSN2 KCNIP1
KCNIP2 KCNIP3 KCNIP4 LCP1 LETM1 LOC102725016 LPCAT1 LPCAT2 MACF1 MCFD2 MICU1 MICU2 MICU3 MYL1 MYL10 MYL11 MYL12A MYL12B MYL2 MYL3 MYL4 MYL5 MYL6 MYL6B MYL7
MYL9 NCALD NCS1 NECAB1 NECAB2 NECAB3 NIN NINL NKD1 NKD2 NOX5 NUCB1 NUCB2 OCM OCM2 P4HTM PDCD6 PEF1 PKD2 PLCD1 PLCD4 PLCG1 PLCH1 PLCH2 PLCZ1
PLS1 PLS3 PPEF1 PPEF2 PPP2R3A PPP3R1 PPP3R2 PRKCSH PVALB RAB11FIP3 RAB11FIP4 RASEF RASGRP1 RASGRP2 RASGRP3 RASGRP4 RCN1 RCN2 RCN3 RCVRN REPS1 REPS2 RHBDL3 RHOT1 RHOT2
RPTN RYR2 RYR3 S100A1 S100A11 S100A12 S100A16 S100A2 S100A4 S100A5 S100A6 S100A7 S100A7A S100A8 S100A9 S100B S100G S100P S100Z SCGN SDF4 SELENON SLC25A12 SLC25A13 SLC25A23
SLC25A24 SLC25A25 SMOC2 SPARCL1 SPATA21 SPTA1 SPTAN1 SRI SWAP70 TBC1D8B TBC1D9 TBC1D9B TCHH TESC TNNC1 TNNC2 USP32 VSNL1 ZZEF1

Gene list: EF-hand domain
Link: https://www.ebi.ac.uk/interpro/entry/IPR002048
